DEAD/H-box RNA helicase binding
Homo sapiens, Harmonizome dataset GO Molecular Function Annotations 2023

Interacting selectively and non-covalently with the enzyme DEAD/H-box RNA helicase. (Gene Ontology, GO_0017151)

Link: http://amigo.geneontology.org/amigo/term/GO:0017151
Set type: molecular function
Association: gene-molecular function associations from curated gene annotations
Measurement: association by literature curation

Genes (7):
AKAP8L DROSHA GARS1 POT1 SMAD3 SMAD5 SP7
